# Dendritic cell, Lung, Lung Adenocarcinoma

Organism: Mus musculus
Source: CellMarker 2.0
Tissue: Lung
Condition: Lung Adenocarcinoma

Marker genes (2):
- Itgax (integrin alpha X): reported as Cd11c; experiment (PMID 32269339)
- Flt3 (FMS-like tyrosine kinase 3): experiment (PMID 32269339)

Cell Ontology: CL:0000451
Papers: A conserved dendritic-cell regulatory program limits antitumour immunity. Nature 2020 (PMID 32269339)
